Organism: Homo sapiens
Source: MSigDB 2026.2.Hs, GO biological process

Members (7):
- EGR1 (early growth response 1)
- CXCR2 (C-X-C motif chemokine receptor 2)
- RAF1 (Raf-1 proto-oncogene, serine/threonine kinase)
- CXCL8 (C-X-C motif chemokine ligand 8)
- GNAI1 (G protein subunit alpha i1)
- CXCR1 (C-X-C motif chemokine receptor 1)
- PIK3CA (phosphatidylinositol-4,5-bisphosphate 3-kinase catalytic subunit alpha)

Set: GOBP_RESPONSE_TO_INTERLEUKIN_8
response to interleukin-8
Exact source: GO:0098758
